Organism: Mus musculus
Source: MSigDB 2026.2.Mm, Mammalian Phenotype Ontology

Members (34):
- Col13a1 (collagen, type XIII, alpha 1)
- Gars1 (glycyl-tRNA synthetase 1)
- Stxbp5l (syntaxin binding protein 5-like)
- Cacna1a (calcium channel, voltage-dependent, P/Q type, alpha 1A subunit)
- Nbea (neurobeachin)
- Prkcq (protein kinase C, theta)
- Uchl1 (ubiquitin carboxy-terminal hydrolase L1)
- Musk (muscle, skeletal, receptor tyrosine kinase)
- Chrne (cholinergic receptor, nicotinic, epsilon polypeptide)
- Hspg2 (perlecan (heparan sulfate proteoglycan 2))
- Smn1 (survival motor neuron 1)
- Pex10 (peroxisomal biogenesis factor 10)
- Scn8a (sodium channel, voltage-gated, type VIII, alpha)
- Plaa (phospholipase A2, activating protein)
- Mgat2 (mannoside acetylglucosaminyltransferase 2)
- Chat (choline O-acetyltransferase)
- Utrn (utrophin)
- Eef1a2 (eukaryotic translation elongation factor 1 alpha 2)
- Afg3l2 (AFG3-like AAA ATPase 2)
- Chrnb1 (cholinergic receptor nicotinic beta 1 subunit)
- Slc18a3 (solute carrier family 18 (vesicular monoamine), member 3)
- Cacna2d2 (calcium channel, voltage-dependent, alpha 2/delta subunit 2)
- Syt2 (synaptotagmin II)
- Snap25 (synaptosomal-associated protein 25)
- Chrna1 (cholinergic receptor nicotinic alpha 1 subunit)
- Lamb2 (laminin, beta 2)
- Kcna1 (potassium voltage-gated channel, shaker-related subfamily, member 1)
- Usp14 (ubiquitin specific peptidase 14)
- Dnajc5 (DnaJ heat shock protein family (Hsp40) member C5)
- Chrng (cholinergic receptor, nicotinic, gamma polypeptide)
- Stac3 (SH3 and cysteine rich domain 3)
- Nrg1 (neuregulin 1)
- Rapsn (receptor-associated protein of the synapse)
- Mmp3 (matrix metallopeptidase 3)

Gene set: MP_ABNORMAL_PNS_SYNAPTIC_TRANSMISSION
defect in the communication from a neuron to a target across a synapse in the peripheral nervous system
Exact source: MP:0002913
